perinuclear endoplasmic reticulum
Homo sapiens, Harmonizome dataset COMPARTMENTS Curated Protein Localization Evidence Scores

The portion of endoplasmic reticulum, the intracellular network of tubules and cisternae, that occurs near the nucleus. The lumen of the perinuclear endoplasmic reticulum is contiguous with the nuclear envelope lumen (also called perinuclear space), the region between the inner and outer nuclear membranes. (Gene Ontology, GO_0097038)

Set type: cellular component
Association: protein-cellular component associations by integrating evidence from manual literature curation
Measurement: association by literature curation

Genes (10):
- TRIM13 (tripartite motif containing 13)
- CAPN2 (calpain 2)
- OSBPL7 (oxysterol binding protein like 7)
- OSBPL6 (oxysterol binding protein like 6)
- OSBPL3 (oxysterol binding protein like 3)
- DBI (diazepam binding inhibitor, acyl-CoA binding protein)
- ADAM10 (ADAM metallopeptidase domain 10)
- SYT6 (synaptotagmin 6)
- SEC23IP (SEC23 interacting protein)
- KCND3 (potassium voltage-gated channel subfamily D member 3)
